Organism: Homo sapiens
Source: GeneSigDB
Tissue: Stomach
Study organism: Human
Platform: Custom cDNA Array
Source paper: PMID 15723654, Table21

Genes (23):
- BCAS1 (brain enriched myelin associated protein 1)
- BCL2 (BCL2 apoptosis regulator)
- CTDP1 (CTD phosphatase 1)
- DCC (DCC netrin 1 receptor)
- E2F1 (E2F transcription factor 1)
- ELMO2 (engulfment and cell motility 2)
- FOLR1 (folate receptor alpha)
- GRP (gastrin releasing peptide)
- JAK2 (Janus kinase 2)
- MALT1 (MALT1 paracaspase)
- MCF2 (MCF.2 cell line derived transforming sequence)
- MLLT3 (MLLT3 super elongation complex subunit)
- MTAP (methylthioadenosine phosphorylase)
- MYBL2 (MYB proto-oncogene like 2)
- MYC (MYC proto-oncogene, bHLH transcription factor)
- NCOA3 (nuclear receptor coactivator 3)
- PTPN1 (protein tyrosine phosphatase non-receptor type 1)
- PTPRG (protein tyrosine phosphatase receptor type G)
- PVT1 (Pvt1 oncogene)
- SMAD4 (SMAD family member 4)
- TEK (TEK receptor tyrosine kinase)
- TGIF2 (TGFB induced factor homeobox 2)
- ZNF217 (zinc finger protein 217)

Signature: Stomach_Takada05_41genes
Table 2. Most frequently gained and/or lost clones † Alterations were defined by log2ratio thresholds of 0.4 and ?0.4 for copy-number gain and loss  respectively. Using this threshold  we generated a frequency Table. In this Table  the 20 and 21most frequently gained and lost clones are shown  ordered according to chromosomal positions.
